purine nucleotide biosynthetic process
Aspergillus nidulans FGSC A4, Gene Ontology annotations

The chemical reactions and pathways resulting in the formation of a purine nucleotide, a compound consisting of nucleoside (a purine base linked to a deoxyribose or ribose sugar) esterified with a phosphate group at either the 3' or 5'-hydroxyl group of the sugar.

Identifier: GO:0006164
Synonyms: purine nucleotide anabolism; purine nucleotide biosynthesis; purine nucleotide formation; purine nucleotide synthesis
Parent terms: is a purine nucleotide metabolic process; is a nucleotide biosynthetic process; is a purine-containing compound biosynthetic process
Child terms with annotated genes: NADP+ biosynthetic process (3); purine ribonucleotide biosynthetic process (41); NAD+ biosynthetic process (11); purine nucleotide salvage (9)
Aspect: biological process
Evidence codes: IBA biological aspect of ancestor; IEA electronic annotation

Genes annotated directly (1):
- ANIA_08121 (phosphoribosylformylglycinamidine synthase): involved in, IBA; IEA

Genes annotated directly: involved in, IBA (5):
ade1, ANIA_01965, ANIA_03169, ANIA_06711, ANIA_10837

Genes annotated directly: involved in, IEA (7):
- ANIA_11238 (uncharacterized protein)
- ANIA_04739 (phosphoribosylaminoimidazolesuccinocarboxamide synthase)
- ANIA_04464 (purine biosynthesis protein purH)
- adB (adenylosuccinate synthase)
- ANIA_10476 (putative IMP dehydrogenase)
- gua1 (GMP synthase (glutamine-hydrolyzing))
- ANIA_10753 (phosphoribosylglycinamide formyltransferase)

Further genes annotated to more specific terms (47):
- ANIA_10032 (F1F0 ATP synthase subunit delta)
- ANIA_11499 (ATP synthase subunit epsilon family protein)
- ANIA_01745 (nicotinamide/nicotinic acid mononucleotide adenylyltransferase)
- ANIA_08837 (NADH kinase POS5)
- ANIA_10188 (guanylate kinase)
- ANIA_06490 (purine-nucleoside phosphorylase)
- BNA1
- ANIA_04439 (nicotinamide-nucleotide adenylyltransferase)
- ANIA_01271 (arylformamidase)
- ANIA_09116 (nicotinate phosphoribosyltransferase)
- ANIA_06824 (putative NAD+ kinase)
- ANIA_10626 (F0F1 ATP synthase subunit alpha)
- ANIA_03431 (nicotinate-nucleotide diphosphorylase (carboxylating))
- ANIA_08203 (glutamine-dependent NAD(+) synthetase)
- ANIA_09083 (adenine phosphoribosyltransferase APT1)
- swoH
- ANIA_00259 (adenylate kinase ADK2)
- atp9
- ANID_20017 (ATP synthase subunit 9)
- ANIA_02315 (F1F0 ATP synthase subunit beta)
- ANIA_07666 (putative NAD+ kinase Utr1)
- ANIA_06631 (F1F0 ATP synthase subunit d)
- ANIA_00943 (F1F0 ATP synthase subunit g)
- ANIA_04927 (ATP synthase subunit H)
- ANID_20004 (hypothetical protein)
- ANIA_01523 (F1F0 ATP synthase subunit alpha)
- ANIA_11303 (ATP synthase subunit e)
- atp4 (F1F0 ATP synthase subunit 4)
- ANIA_08872 (uncharacterized protein)
- ANIA_00495 (formyltetrahydrofolate deformylase)
- ANIA_06993 (xanthine phosphoribosyltransferase)
- atp8
- ANIA_00252 (F1F0 ATP synthase subunit gamma)
- cyaA
- ade13 (adenylosuccinase ADE13)
- ANIA_03626 (phosphoribosylaminoimidazole carboxylase ADE2)
- ANIA_06287 (F1F0 ATP synthase subunit 5)
- ANIA_11565 (F1F0 ATP synthase subunit f)
- ANIA_02272 (adenosine kinase)
- ANIA_11444 (F1F0 ATP synthase subunit i)
- bna5-2
- ANID_20010 (ATP synthase subunit 6)
- bna4 (kynurenine 3-monooxygenase)
- ANIA_11543 (ATP19 family protein)
- ANIA_10047 (uncharacterized protein)
- adk1 (adenylate kinase ADK1)
- bna5-1 (kynureninase)
